Organism: Dictyostelium discoideum
Source: Gene Ontology annotations
Aspect: molecular function
Evidence codes: IBA biological aspect of ancestor; IDA direct assay

Genes annotated directly (3):
- rcnA (modulatory calcineurin-interacting protein): enables, IBA
- cnbA (CaM-dependent protein phosphatase, regulatory subunit): enables, IDA PMID:11352578; IBA
- cnbB (calcium-binding EF-hand domain-containing protein): enables, IBA

GO term: calcium-dependent protein serine/threonine phosphatase regulator activity
Binds to and modulates of the activity of the enzyme calcium-dependent protein serine/threonine phosphatase.
Identifier: GO:0008597
Parent terms: is a protein phosphatase regulator activity
